Organism: Mus musculus (genes given as human orthologs)
Source: Harmonizome dataset MPO Gene-Phenotype Associations
Set type: phenotype
Association: gene-phenotype associations from phenotyping studies of knockout mice
Measurement: association by various assays depending on phenotype

Genes (41):
SIRT1, STAG1, GADD45A, SGO1, CDC20, MAD1L1, RAE1, ERCC1, BUB1B, RB1, NEK7, SIRT2, TOP3B, PELO, RGPD1, TP63, DNA2, HORMAD1, BUB3, PDS5B, RECQL, USP44, MAD2L1, ATAD5, DOT1L,
CENPA, TPX2, TERT, DDX11, LMNA, PLK1, FUS, CDC25A, TP53, TP53BP1, AURKA, DIDO1, APC, SUDS3, BUB1, MBD1

Gene list: aneuploidy
chromosome count is not an exact multiple of the haploid number (Mammalian Phenotype Ontology, MP_0004024)
Link: http://www.informatics.jax.org/searches/Phat.cgi?id=MP:0004024
